# RNA polymerase III general transcription initiation factor activity

Organism: Candida parapsilosis CDC317
Source: Gene Ontology annotations
Aspect: molecular function
Evidence codes: IEA electronic annotation

A general transcription initiation factor activity that contributes to transcription start site selection and transcription initiation of genes transcribed by RNA polymerase III. Factors required for RNA polymerase III transcription initiation include TFIIIA, TFIIIB and TFIIIC. RNA polymerase III transcribes genes encoding short RNAs, including tRNAs, 5S rRNA, U6 snRNA, the short ncRNA component of RNases P, the mitochondrial RNA processing (MRP) RNA, the signal recognition particle SRP RNA, and in higher eukaryotes a number of micro and other small RNAs, though there is some variability across species as to whether a given small noncoding RNA is transcribed by RNA polymerase II or RNA polymerase III.

Genes annotated directly: enables, IEA (6):
- TFC4 (transcription factor TFIIIC subunit)
- CPAR2_400480 (transcription factor TFIIIC subunit)
- PZF1 (Pzf1p)
- BRF1 (transcription factor TFIIIB subunit)
- CPAR2_802960 (transcription factor TFIIIB subunit)
- CPAR2_803330 (transcription factor TFIIIC subunit)

Identifier: GO:0000995
Synonyms: RNA polymerase III general initiation factor activity
Parent terms: is a general transcription initiation factor activity
